Disease: congenital anomalies of the kidney and urinary tract 2
Species: Caenorhabditis elegans
Database: Alliance of Genome Resources disease annotations
Description: A congenital anomalies of the kidney and urinary tract that has material basis in heterozygous mutation in the TBX18 gene on chromosome 6q14.
Identifier: DOID:0080207
Synonyms: CAKUT2; congenital anomalies of kidney and urinary tract 2; Hydronephrosis Due To Pujo; MCRD; Multicystic Renal Dysplasia, Bilateral; pelvi-ureteric junction obstruction
Parent terms: is a congenital anomalies of the kidney and urinary tract; is a ureteropelvic junction obstruction; is a hydronephrosis; is a ureteral obstruction; is a Multicystic Dysplastic Kidney
Evidence codes: IEA electronic annotation

Associated genes (3):
- cri-2 (Putative metalloproteinase inhibitor tag-225): marker via orthology, IEA based on TIMP1 (Hsa)
- dbl-1 (Protein dbl-1): implicated via orthology, IEA based on BMP4 (Hsa)
- K03B8.6 (uncharacterized protein): marker via orthology, IEA based on MMP9 (Hsa)
